Relations of Homo sapiens USP12 in curated interaction databases, through Pathway Commons

USP12 interacts with APP (BioGRID) [PMID 21832049]; AR (BioGRID) [PMID 24056413, 25216524, 26462181]; BAX (BioGRID) [PMID 36361894]; CALR (IntAct) [PMID 32814053]; CBLB (BioGRID) [PMID 26811477]; CD6 (BioGRID) [PMID 33961781]; CDC73 (BioGRID) [PMID 35742816]; CLASP2 (BioGRID) [PMID 35271311]; CX3CL1 (BioGRID) [PMID 33961781]; DCAF4 (BioGRID) [PMID 30945288]; DHX8 (IntAct/BioGRID) [PMID 19615732]; DLST (IntAct) [PMID 32814053]; DMWD (IntAct/BioGRID) [PMID 19615732, 21183687]; EP300 (BioGRID) [PMID 34339675]; GORASP1 (IntAct/BioGRID) [PMID 28514442, 33961781]; GPR161 (IntAct/BioGRID) [PMID 28514442, 33961781]; GRB2 (BioGRID) [PMID 26811477]; H2AC20 (BioGRID) [PMID 21183687]; H2BC21 (BioGRID) [PMID 21183687]; HMGB1 (BioGRID) [PMID 34997217]; HNRNPH1 (BioGRID) [PMID 26760575]; HSPB8 (BioGRID) [PMID 33961781]; HSPB9 (IntAct/BioGRID) [PMID 28514442, 33961781]; IGDCC4 (BioGRID) [PMID 33961781]; ILF3 (IntAct/BioGRID) [PMID 30021884].
USP12 interacts with ITCH (BioGRID) [PMID 22778262, 26811477]; LAT (BioGRID) [PMID 26811477]; MAVS (BioGRID) [PMID 30410068]; MDK (BioGRID) [PMID 34759262]; MDM2 (BioGRID) [PMID 29755129]; MMP14 (BioGRID) [PMID 36454975]; MMP2 (IntAct/BioGRID) [PMID 19615732]; NEK7 (IntAct) [PMID 32814053]; NMRAL1 (BioGRID) [PMID 31796584]; NOTCH1 (BioGRID) [PMID 22778262]; NUP160 (IntAct/BioGRID) [PMID 19615732]; OPALIN (BioGRID) [PMID 33961781]; PAIP1 (IntAct/BioGRID) [PMID 19615732]; PHF8 (BioGRID) [PMID 33961781]; PHLPP1 (IntAct/BioGRID) [PMID 19615732, 24145035, 25216524, 27880917]; PHLPP2 (IntAct/BioGRID) [PMID 19615732, 25216524, 27880917]; PNMA2 (BioGRID) [PMID 33961781]; PPM1B (BioGRID) [PMID 34381028]; RAD51AP1 (IntAct/BioGRID) [PMID 19615732, 33961781]; RAF1 (BioGRID) [PMID 36244648]; RNF19B (IntAct/BioGRID) [PMID 28514442, 33961781]; SDF4 (IntAct/BioGRID) [PMID 19615732]; SGO1 (BioGRID) [PMID 33961781]; TRAT1 (BioGRID) [PMID 26811477]; TSPYL6 (IntAct/BioGRID) [PMID 28514442, 33961781].
USP12 interacts with UBC (BioGRID) [PMID 19075014]; UCHL5 (IntAct/BioGRID) [PMID 19615732]; USP1 (BioGRID) [PMID 24981860]; USP39 (IntAct/BioGRID) [PMID 19615732]; USP46 (IntAct/BioGRID) [PMID 19615732, 24981860, 26811477]; VSX1 (IntAct/BioGRID) [PMID 28514442, 33961781, 35140242]; VSX2 (IntAct/BioGRID) [PMID 26186194, 28514442, 33961781]; WDR20 (IntAct/BioGRID) [PMID 19615732, 21183687, 24981860, 26462181, 26811477, 27373336 and 4 more]; WDR26 (BioGRID) [PMID 21183687]; WDR48 (IntAct/BioGRID) [PMID 19075014, 19615732, 21183687, 24145035, 24850727, 24981860 and 6 more]; WDR77 (BioGRID) [PMID 21183687]; YWHAB (IntAct/BioGRID) [PMID 28514442, 33961781]; YWHAG (IntAct/BioGRID) [PMID 28514442, 33961781]; YWHAH (IntAct/BioGRID) [PMID 28514442, 33961781]; ZAP70 (BioGRID) [PMID 26811477].
USP12 is in a complex with WDR20 (CORUM) [PMID 20147737]; WDR48 (CORUM) [PMID 19075014, 20147737].